# Leukocytes, Lymph node

Organism: Homo sapiens
Source: singleCellBase
Tissue: Lymph node

Markers, PMID 31402260 (1):
PTPRC

Papers: Single-Cell Survey of Human Lymphatics Unveils Marked Endothelial cells Heterogeneity and Mechanisms of Homing for Neutrophils
